aspartic-type endopeptidase activity (GO:0004190)
Drosophila melanogaster, FlyEnrichr library GO Molecular Function 2018

Set type: genes annotated to a Gene Ontology molecular function

Genes (13):
SppL CG17134 Spp CG5863 CG17283 CG10104 cathD CG31926 Pgcl CG5860 CG31928 CG6508 Bace
